intercellular transport
Danio rerio, Gene Ontology annotations

The movement of substances between cells.

Identifier: GO:0010496
Parent terms: is a transport
Child terms with annotated genes: gap junction-mediated intercellular transport (1)
Aspect: biological process
Evidence codes: IEA electronic annotation

Genes annotated directly: involved in, IEA (6):
xpot, kif16ba, slc30a6, nup160, ap3d1, slc30a2

Further genes annotated to more specific terms (1):
- gja8a (gap junction protein alpha 8 paralog a)
